Set: Arnold-Chiari Malformation, Type I
Species: Homo sapiens
Database: Enrichr library DisGeNET
Set type: genes associated with a disease
Resource: https://www.disgenet.org

Genes (19):
- PPP1CB (protein phosphatase 1 catalytic subunit beta)
- ERF (ETS2 repressor factor)
- CDX1 (caudal type homeobox 1)
- BMPR1A (bone morphogenetic protein receptor type 1A)
- GDF6 (growth differentiation factor 6)
- DKK1 (dickkopf Wnt signaling pathway inhibitor 1)
- ALDH1A2 (aldehyde dehydrogenase 1 family member A2)
- GDF3 (growth differentiation factor 3)
- XYLT1 (xylosyltransferase 1)
- CDC45 (cell division cycle 45)
- NFIA (nuclear factor I A)
- FGF8 (fibroblast growth factor 8)
- PAX2 (paired box 2)
- SKI (SKI proto-oncogene)
- NOTCH3 (notch receptor 3)
- HRAS (HRas proto-oncogene, GTPase)
- PHOX2B (paired like homeobox 2B)
- PRKAR1A (protein kinase cAMP-dependent type I regulatory subunit alpha)
- FGFR2 (fibroblast growth factor receptor 2)
